adult-onset asthma
Rattus norvegicus, Rat Genome Database disease ontology annotations

This is a disease of chronic asthma in which severity is associated with increased IgE, elevated FeNO, eosinophilia, obesity, smoking, and low socioeconomic status. Also, adult asthma is known for its female predominance, uncommon remission, and unusual mortality.

Identifier: DOID:9009397
Parent terms: is a chronic asthma
Evidence codes: ISO sequence orthology

Genes annotated directly (1):
- Zpbp2 (zona pellucida binding protein 2): ISO PMID:21985515
